Organism: Homo sapiens
Source: Harmonizome dataset GeneSigDB Published Gene Signatures
Set type: PubMedID
Association: gene-PubMedID associations by PubMedID of publication reporting gene signature
Measurement: association by data aggregation

Genes (526):
COL9A2, DPYSL2, MTCH2, DKK1, CDKN1C, NEDD9, BCL2L13, RPL37A, DNAAF4, PBK, SLC26A10P, IGFBP7, NOVA1, NASP, PSMD1, HSPA4, WNT4, PLXNC1, CRIM1, UBXN4, ARHGEF2, LGALS7B, JRKL, BCLAF1, MRPL39,
MICAL2, DLGAP4, TIMM8A, MBD4, HEPH, MALT1, MORF4L1, RAD51AP1, TCF7L2, CEP55, SGSM2, NFIB, HLA-B, FZD1, SRGN, CKS1B, PRRG4, CSE1L, SOX9, SIDT2, GPM6B, ASPM, EIF5B, EIF1AY, PPP2R3C,
CDC123, ENGASE, COL1A2, FZD7, CTSB, ESRRG, CDC42EP3, ABCB7, BTN3A2, NDUFV2, ENSA, KDM4C, PSMB1, ATG12, MAST4, ATP5MG, GAS2, SMC4, LEPROT, POLE2, DCT, RUNX3, TM2D3, CDK1, ETFA,
EDF1, ENTREP1, BAZ1A, TMEM14B, PSMC2, ACSBG1, TYRP1, MBP, KPNB1, SNORA69, H2AZ1, AURKA, CENPU, NUDT1, PAICS, NPEPPS, VSNL1, HSPA5, PON2, MARCKSL1, CCNB1, RNF141, HSPD1, ATP5PO, ZEB2,
PHF8, DZANK1, PSMA1, ATP6V1H, LUC7L3, PPP1R7, ARL4C, ASPN, SSBP1, ABAT, SKP2, VAT1, UBE2V1, NHP2, EGR1, RAB2A, RAN, ZNF236, PSMD6, CYP1B1, PSMB9, PRPF40A, BRS3, FBL, MAGOH,
NCAPG, PDGFD, ENPP2, ASF1A, ADGRL2, ZNF710, STAT2, NACA4P, NFATC1, CASP1, PSPH, NUDT4, RPS16, NEBL, ESF1, TFB2M, VDAC1, COQ2, SECISBP2L, RORA, SOX4, REEP1, TNFSF10, VRK1, CNIH4,
NEFL, CADPS2, NAA15, NUP37, SKAP2, BRCA1, TBC1D9B, ITGA10, RAD51C, DDX3Y, HNRNPC, COPB1, GNRHR, CCNB2, ASS1, FAXDC2, PRIM1, PCSK2, SERPINE2, KRR1, PLAUR, BRD2, PLAG1, IMPA2, CENPN,
DTL, BTN3A3, SULF1, TRAPPC4, TGFBI, CSNK1A1, ACKR3, MTF2, PEX16, ZBTB20, CDH10, ZWINT, M6PR, CAMK2N1, HSPA14, FOXF2, CLIP1, ZKSCAN7, EIF4E2, TUBB4A, APBA3, PEX13, STON1, KIF14, ATP5F1C,
PSMB4, TMEM47, RRM2, METAP2, CENPA, PSMA6, HMMR, AXL, CD47, ARL1, ATP2C2, IMPACT, MAL, OPHN1, RPN2, FLG, TXN, WFS1, EIF2S1, LTBP2, AKR1C2, RIPOR1, FAM174B, TOX, EXPH5,
DOCK10, DDX39B, CERS6, SLC2A3, PRPF19, EPAS1, HSDL2, PRPF4, MAD2L1, SERPINB7, TIMM23, ATP5F1B, SQOR, TOP2A, AP2M1, ZCCHC24, LAMTOR5, SAYSD1, PAPSS1, CA12, TYMS, NAA35, USO1, SOWAHC, PRC1,
SNW1, SCRN1, PPIG, CCT2, ARPC2, BARD1, LAMB4, SH3BP5, ESD, SLC6A14, TAF1D, LAPTM4B, RFC2, MTUS1, MLANA, CASQ1, RRAGD, PLPP3, MLPH, NIT2, PSMA3, HNRNPM, OLFM4, UQCRC2, CD200,
RIN3, GSTM3, CPE, LHX2, EPS15L1, KIAA1549L, CLDN10, TRO, RRM1, LIAS, RCHY1, WIF1, PSMB8, COL17A1, MTX2, SRP72, COL6A1, CALB2, TRPS1, MIPEP, EDNRA, LGR5, TENT5A, CDH11, YWHAB,
ZNHIT3, MCAM, ENPP1, AMIGO2, SUMO1, KLHL24, ZFAND3, PTGER3, ARL6IP5, VAMP1, CALM1, ZWILCH, MID1, ARCN1, PLPP1, DLGAP5, IGFBP3, SLC27A6, BUB3, TARS1, RAB31, SIVA1, RACGAP1, SEPHS1, DNM1L,
HSD11B1, CFAP298, CD24P4, BUB1B, SIRT3, SOBP, HLA-C, MLLT11, HDAC9, KPNA2, PLA2G4B, ZC3H15, CRYM, BTG1, BTF3, CKAP2, SHCBP1, ARHGEF40, EFS, IGFBP5, ALDH3A2, TNS1, RASGRP1, FBXW7, HEBP1,
UQCRFS1, MIF, C1QBP, RPL39L, TUBA1A, HBA1, LY6D, MSH2, ADORA2B, SRSF7, RMND1, RXYLT1, TTF1, TMEM70, NAV2, CDO1, MTPAP, EDNRB, ZBTB35, THY1, FRZB, ACTR3, PKP4, PPP2R5C, ENOSF1,
PSMA7, PANK4, EMP1, ATXN3, RAB5IF, ACTN1, NME1-NME2, UBR7, MAGI1, KIF11, HNRNPD, H2AZ2, AHCYL1, MAP1B, TNPO1, NPY1R, ITM2A, NUDT6, DND1, MRPL13, IPO7, ELF5, SMARCA2, SLC24A2, PDZRN3,
FXYD6, BRD7, PDE3B, UGP2, KIF15, C2CD3, NDC80, MRPS15, AAGAB, PTP4A2, PDGFB, CYP11B1, RPS11, SRSF5, SEMA5A, LAP3, LTBP1, FBXO11, LAMA4, GSTM5, SYN2, SYNJ1, SHANK2, SRSF10, APP,
ERMAP, IL20RB, CLEC2B, ATP8A1, FILIP1L, HSP90AA1, MCM4, SNORA70, VWA8, GLDC, LAMP1, VCAN, HIRA, HIBCH, CAPN3, RPS20, COL4A1, SYDE1, RPL14, PTTG1, SCAMP1, GYG2, MRPL42, PRDX2, ZNF280A,
RDX, BBS9, OR1D2, THADA, LSM3, NDUFS1, SSBP3, ADGRG2, GULP1, ECT2, ACTR2, UFSP2, GPRASP1, PWP1, CA2, HIKESHI, CDK7, CELF2, SLC6A13, SNRPA1, SNX2, AMZ2, TCEAL2, ART3, SRSF3,
FGF9, ERAP2, TLE4, CKMT1A, MDH1, SPRR1B, FOXC1, TTC3, COL14A1, HLA-E, NGRN, GRB10, SNAPC1, DSG1, GGH, RPS10, PUM3, ZIM2, PXDN, CKS2, MELK, ADIPOQ, CCT5, TMEM260, RUNX1,
DHFR, METTL3, POLR3C, LDHB, WIPI1, HSPA9, AAK1, FST, PSME1, DLX4, POGK, PMAIP1, ALDH1A2, YWHAZ, VAMP8, HEY1, MNMIP1, AKAP12, LMCD1, TTK, THBS1, NUSAP1, FYN, RNF13, RPS9,
MRFAP1L1

Gene list: 18667080-TableS9
Study: PMID:18667080
Link: http://genesigdb.org/genesigdb/signaturedetail.jsp?signatureId=18667080-TableS9
